conversion of methionyl-tRNA to N-formyl-methionyl-tRNA
Saccharomyces cerevisiae S288C, Gene Ontology annotations

The modification process that results in the conversion of methionine charged on a tRNA(fMet) to N-formyl-methionine-tRNA(fMet).

Identifier: GO:0071951
Parent terms: is a charged-tRNA amino acid modification
Aspect: biological process
Evidence codes: IBA biological aspect of ancestor; IDA direct assay; IEA electronic annotation; IMP mutant phenotype

Genes annotated directly (1):
- FMT1 (methionyl-tRNA formyltransferase): involved in, IMP PMID:10781559; IDA PMID:12549912; IEA; IBA
